Set: akr1c1
Organism: Homo sapiens
Source: Harmonizome dataset GeneRIF Biological Term Annotations
Set type: biological term
Association: gene-biological term associations from literature-supported statements describing functions of genes
Measurement: association by literature curation
aldo-keto reductase family 1, member C1. This gene encodes a member of the aldo/keto reductase superfamily, which consists of more than 40 known enzymes and proteins. These enzymes catalyze the conversion of aldehydes and ketones to their corresponding alcohols by utilizing NADH and/or NADPH as cofactors. The enzymes display overlapping but distinct substrate specificity. This enzyme catalyzes the reaction of progesterone to the inactive form 20-alpha-hydroxy-progesterone. This gene shares high sequence identity with three other gene members and is clustered with those three genes at chromosome 10p15-p14. [provided by RefSeq, Jul 2008] (NCBI Entrez Gene Database, 1645)

Genes (13):
- AKR1C1 (aldo-keto reductase family 1 member C1)
- AKR1C2 (aldo-keto reductase family 1 member C2)
- AKR1C3 (aldo-keto reductase family 1 member C3)
- AKR1C4 (aldo-keto reductase family 1 member C4)
- AKR1D1 (aldo-keto reductase family 1 member D1)
- CBR1 (carbonyl reductase 1)
- IL1B (interleukin 1 beta)
- NFE2L2 (NFE2 like bZIP transcription factor 2)
- PTGES (prostaglandin E synthase)
- PTGES2 (prostaglandin E synthase 2)
- PTGES3 (prostaglandin E synthase 3)
- SRD5A1 (steroid 5 alpha-reductase 1)
- SRD5A2 (steroid 5 alpha-reductase 2)
